Organism: Danio rerio
Source: Alliance of Genome Resources disease annotations
Evidence codes: IEA electronic annotation

Associated genes (1):
- mybpc1 (myosin binding protein C1): implicated via orthology, IEA based on MYBPC1 (Hsa)

Disease: lethal congenital contracture syndrome 4
A lethal congenital contracture syndrome that has material basis in homozygous mutation in the MYBPC1 gene on chromosome 12q23.
Identifier: DOID:0060654
Synonyms: LCCS4
Parent terms: is a lethal congenital contracture syndrome
